# pafah1b2

Organism: Danio rerio
Source: FishEnrichr library GO Biological Process 2018
Set type: genes annotated to a Gene Ontology biological process

Genes (53):
pcdh19, pou5f3, coro1a, tnnt2a, pbx2, nipbla, mib1, ywhag1, gdpd3a, fgf19, arnt2, doc2a, cyp26a1, foxa3, ypel3, zranb1b, prkci, psmd3, pafah1b1b, disc1, ogg1, cenpf, kcnb1, sez6l2, pafah1b1a,
zranb1a, pals1a, pou4f3, pou4f2, rpl36, crppa, jun, bag6l, gabarapa, veph1, rps19, rel, trim69, pcsk7, pomgnt2, yap1, ralgapa1, cxcr4b, dicer1, phf8, tal2, rpl10, fn1a, dharma, nipblb,
gas2l3, gli1, pbx4
